# esomeprazole

Organism: Homo sapiens
Source: Probes & Drugs

Targets (4):
- KMT2A (lysine methyltransferase 2A): cellular pActivity 5.75
- ATP4B (ATPase H+/K+ transporting subunit beta): inhibitor; drug target
- ATP4A (ATPase H+/K+ transporting subunit alpha): inhibitor; drug target
- WDR5 (WD repeat domain 5): cellular pActivity 5.75
